blood microparticle
Homo sapiens, miEAA, miRPathDB GO Cellular component mature

microRNAs (3):
hsa-miR-3126-5p, hsa-miR-326, hsa-miR-6875-5p
